Organism: Homo sapiens
Source: miEAA, miRPathDB GO Cellular component mature

microRNAs (4):
hsa-miR-663b, hsa-miR-6845-3p, hsa-miR-7108-5p, hsa-miR-7110-3p

microRNA set: dendritic spine membrane
